# cellular response to oxidative stress (GO:0034599)

Organism: Homo sapiens
Source: miEAA, GO Annotations indirect mature

microRNAs (1151):
hsa-miR-4423-5p, hsa-miR-484, hsa-miR-519a-3p, hsa-miR-134-5p, hsa-miR-6515-5p, hsa-miR-6809-5p, hsa-miR-7977, hsa-miR-892a, hsa-miR-5685, hsa-miR-124-3p, hsa-miR-1587, hsa-miR-519c-5p, hsa-miR-4311, hsa-miR-221-3p, hsa-miR-329-3p, hsa-miR-513b-5p, hsa-miR-4738-3p, hsa-miR-6735-3p, hsa-miR-5696, hsa-miR-544b, hsa-miR-140-3p, hsa-miR-135b-3p, hsa-miR-2116-3p, hsa-miR-548bb-3p, hsa-miR-4804-5p,
hsa-miR-34c-3p, hsa-miR-1827, hsa-miR-6840-3p, hsa-miR-4436b-3p, hsa-miR-1233-3p, hsa-miR-3129-5p, hsa-miR-548t-3p, hsa-miR-8053, hsa-miR-30e-3p, hsa-miR-4726-3p, hsa-miR-181c-3p, hsa-miR-3620-3p, hsa-miR-6894-3p, hsa-miR-516b-3p, hsa-miR-6838-5p, hsa-miR-183-3p, hsa-miR-603, hsa-miR-8080, hsa-miR-141-3p, hsa-miR-132-3p, hsa-miR-339-3p, hsa-miR-873-5p, hsa-miR-4725-5p, hsa-miR-433-3p, hsa-miR-331-3p,
hsa-miR-4787-5p, hsa-miR-1257, hsa-miR-5582-3p, hsa-miR-26b-5p, hsa-miR-6893-3p, hsa-miR-3621, hsa-miR-205-5p, hsa-miR-3121-3p, hsa-miR-520g-3p, hsa-miR-3692-5p, hsa-miR-136-5p, hsa-miR-17-3p, hsa-miR-10a-5p, hsa-miR-6788-5p, hsa-miR-548e-5p, hsa-miR-6848-5p, hsa-miR-339-5p, hsa-miR-4793-3p, hsa-miR-4676-5p, hsa-let-7i-5p, hsa-miR-6742-3p, hsa-miR-1301-3p, hsa-miR-5187-5p, hsa-miR-19a-3p, hsa-miR-6858-3p,
hsa-miR-6783-5p, hsa-miR-146b-5p, hsa-miR-548at-3p, hsa-miR-372-3p, hsa-miR-3974, hsa-miR-145-3p, hsa-miR-4531, hsa-miR-8067, hsa-miR-4723-5p, hsa-miR-634, hsa-miR-4524b-5p, hsa-miR-548ah-3p, hsa-miR-4775, hsa-miR-1250-3p, hsa-miR-7159-5p, hsa-miR-3944-5p, hsa-miR-376b-5p, hsa-miR-6764-5p, hsa-miR-4524b-3p, hsa-miR-199b-5p, hsa-miR-372-5p, hsa-miR-620, hsa-miR-1226-3p, hsa-miR-6735-5p, hsa-miR-2117,
hsa-miR-3907, hsa-miR-1285-5p, hsa-miR-892b, hsa-miR-6883-5p, hsa-miR-6771-5p, hsa-miR-363-5p, hsa-miR-4496, hsa-miR-203b-3p, hsa-miR-6812-5p, hsa-miR-4325, hsa-miR-6837-3p, hsa-miR-150-5p, hsa-miR-6771-3p, hsa-miR-502-5p, hsa-miR-4661-5p, hsa-miR-6715a-3p, hsa-miR-3686, hsa-miR-2467-5p, hsa-miR-8059, hsa-miR-758-5p, hsa-miR-326, hsa-miR-33b-5p, hsa-miR-302d-5p, hsa-miR-6829-3p, hsa-miR-3189-3p,
hsa-miR-5093, hsa-miR-4458, hsa-miR-6726-5p, hsa-miR-1296-5p, hsa-miR-548ay-3p, hsa-miR-5008-5p, hsa-miR-4464, hsa-miR-877-5p, hsa-miR-211-5p, hsa-miR-6845-3p, hsa-miR-6733-3p, hsa-miR-6770-5p, hsa-miR-7973, hsa-miR-29b-3p, hsa-miR-502-3p, hsa-miR-196b-5p, hsa-miR-6870-5p, hsa-miR-425-5p, hsa-miR-4713-3p, hsa-miR-3666, hsa-miR-3190-5p, hsa-miR-125a-5p, hsa-miR-4635, hsa-miR-129-5p, hsa-miR-1291,
hsa-miR-4765, hsa-miR-4434, hsa-miR-361-3p, hsa-miR-22-3p, hsa-miR-3150a-3p, hsa-miR-423-5p, hsa-miR-106b-5p, hsa-miR-93-5p, hsa-miR-6512-5p, hsa-miR-759, hsa-miR-6793-3p, hsa-miR-4801, hsa-miR-1263, hsa-miR-455-3p, hsa-miR-6815-3p, hsa-miR-4789-3p, hsa-miR-570-3p, hsa-miR-4498, hsa-miR-193b-3p, hsa-miR-6516-5p, hsa-miR-6128, hsa-miR-5011-5p, hsa-miR-6745, hsa-miR-7703, hsa-miR-567,
hsa-miR-128-3p, hsa-miR-103a-3p, hsa-miR-1253, hsa-miR-621, hsa-miR-1262, hsa-miR-4751, hsa-miR-520e-3p, hsa-miR-5683, hsa-miR-4693-5p, hsa-miR-4733-3p, hsa-miR-4270, hsa-miR-23a-5p, hsa-miR-764, hsa-miR-3688-3p, hsa-miR-558, hsa-miR-6827-5p, hsa-miR-1909-3p, hsa-miR-490-5p, hsa-miR-4524a-5p, hsa-miR-4703-5p, hsa-miR-6785-5p, hsa-miR-523-5p, hsa-miR-4660, hsa-miR-3159, hsa-miR-377-5p,
hsa-miR-522-5p, hsa-miR-5585-3p, hsa-miR-6828-5p, hsa-miR-551a, hsa-miR-4511, hsa-miR-6753-5p, hsa-miR-320a-3p, hsa-miR-4308, hsa-miR-496, hsa-miR-3692-3p, hsa-miR-4795-3p, hsa-miR-3622a-5p, hsa-miR-2355-5p, hsa-miR-92a-3p, hsa-miR-5787, hsa-miR-129-2-3p, hsa-miR-4722-5p, hsa-miR-638, hsa-miR-5680, hsa-miR-1321, hsa-miR-7151-3p, hsa-miR-27b-5p, hsa-miR-6847-5p, hsa-miR-4768-5p, hsa-miR-4740-3p,
hsa-miR-498-5p, hsa-miR-3942-5p, hsa-miR-664b-3p, hsa-miR-520c-5p, hsa-miR-4664-5p, hsa-miR-221-5p, hsa-miR-137-3p, hsa-miR-519e-5p, hsa-miR-1976, hsa-miR-148b-3p, hsa-miR-5195-3p, hsa-miR-223-3p, hsa-miR-3120-3p, hsa-miR-6717-5p, hsa-miR-19b-2-5p, hsa-miR-378a-5p, hsa-miR-146a-3p, hsa-miR-4786-3p, hsa-miR-122b-5p, hsa-miR-6504-3p, hsa-miR-6805-5p, hsa-miR-875-5p, hsa-miR-941, hsa-miR-4742-3p, hsa-miR-373-5p,
hsa-miR-1252-5p, hsa-miR-30d-5p, hsa-miR-4687-5p, hsa-miR-206, hsa-miR-224-5p, hsa-miR-4652-3p, hsa-miR-302a-3p, hsa-miR-548as-3p, hsa-miR-555, hsa-miR-6746-5p, hsa-miR-3926, hsa-miR-3155b, hsa-miR-1248, hsa-miR-3922-5p, hsa-miR-4709-5p, hsa-miR-3611, hsa-miR-4280, hsa-miR-4283, hsa-miR-3133, hsa-miR-6890-5p, hsa-miR-5700, hsa-miR-548j-3p, hsa-miR-1302, hsa-miR-661, hsa-miR-4281,
hsa-miR-1290, hsa-miR-518e-5p, hsa-miR-6780b-5p, hsa-miR-877-3p, hsa-miR-6849-5p, hsa-miR-4296, hsa-miR-3919, hsa-miR-495-3p, hsa-miR-6802-5p, hsa-miR-425-3p, hsa-miR-512-3p, hsa-miR-6849-3p, hsa-miR-4456, hsa-miR-6069, hsa-miR-335-5p, hsa-miR-431-5p, hsa-miR-6134, hsa-miR-203a-3p, hsa-miR-6781-5p, hsa-miR-3928-3p, hsa-miR-6806-5p, hsa-miR-6757-5p, hsa-miR-375-3p, hsa-miR-942-5p, hsa-miR-3161,
hsa-miR-3680-3p, hsa-miR-6809-3p, hsa-miR-449a, hsa-miR-20a-3p, hsa-miR-365b-5p, hsa-miR-3177-5p, hsa-miR-450a-2-3p, hsa-miR-670-3p, hsa-miR-519a-5p, hsa-miR-494-3p, hsa-miR-421, hsa-miR-15a-5p, hsa-miR-122-3p, hsa-miR-106a-5p, hsa-miR-5191, hsa-miR-4466, hsa-miR-5684, hsa-miR-8063, hsa-miR-6791-5p, hsa-miR-5186, hsa-miR-6811-3p, hsa-miR-4318, hsa-miR-650, hsa-miR-767-5p, hsa-miR-3613-3p,
hsa-miR-6731-3p, hsa-miR-1205, hsa-miR-5588-5p, hsa-miR-1229-3p, hsa-miR-4668-5p, hsa-miR-520b-3p, hsa-miR-766-3p, hsa-miR-4725-3p, hsa-miR-587, hsa-miR-195-3p, hsa-miR-3620-5p, hsa-miR-6787-5p, hsa-miR-4418, hsa-miR-331-5p, hsa-miR-5194, hsa-miR-362-3p, hsa-miR-6830-5p, hsa-miR-4478, hsa-miR-610, hsa-miR-7111-5p, hsa-miR-4322, hsa-miR-548ap-3p, hsa-miR-509-5p, hsa-miR-548au-3p, hsa-miR-593-5p,
hsa-miR-6888-5p, hsa-miR-6837-5p, hsa-miR-539-5p, hsa-miR-618, hsa-miR-1236-5p, hsa-miR-4516, hsa-miR-665, hsa-miR-548z, hsa-miR-519b-3p, hsa-miR-520d-3p, hsa-miR-6727-3p, hsa-miR-6873-5p, hsa-miR-640, hsa-miR-500a-5p, hsa-miR-4643, hsa-miR-548g-5p, hsa-miR-5189-3p, hsa-miR-342-5p, hsa-miR-4455, hsa-miR-6890-3p, hsa-miR-520g-5p, hsa-miR-1283, hsa-miR-429, hsa-miR-4474-5p, hsa-miR-6739-3p,
hsa-miR-6804-5p, hsa-miR-503-3p, hsa-miR-6511a-5p, hsa-miR-6879-5p, hsa-miR-4505, hsa-miR-449b-5p, hsa-miR-499a-3p, hsa-miR-614, hsa-miR-218-5p, hsa-miR-27a-3p, hsa-miR-6509-5p, hsa-miR-19a-5p, hsa-miR-4324, hsa-miR-193a-3p, hsa-miR-3124-3p, hsa-miR-1908-5p, hsa-let-7g-5p, hsa-miR-200a-3p, hsa-miR-128-1-5p, hsa-miR-3149, hsa-miR-6782-5p, hsa-miR-6876-5p, hsa-miR-548aq-3p, hsa-miR-374b-5p, hsa-miR-526b-3p,
hsa-miR-548f-5p, hsa-miR-8085, hsa-miR-548aw, hsa-miR-518d-5p, hsa-miR-3173-3p, hsa-miR-499b-3p, hsa-miR-181c-5p, hsa-miR-940, hsa-miR-6797-5p, hsa-miR-1323, hsa-miR-627-5p, hsa-miR-6868-3p, hsa-miR-519d-5p, hsa-miR-6873-3p, hsa-miR-20b-5p, hsa-miR-518a-5p, hsa-miR-101-3p, hsa-miR-4282, hsa-miR-125b-1-3p, hsa-miR-4772-3p, hsa-miR-616-5p, hsa-miR-4662a-3p, hsa-miR-551b-5p, hsa-miR-515-5p, hsa-miR-30a-5p,
hsa-miR-4794, hsa-miR-1304-3p, hsa-miR-320b, hsa-miR-497-3p, hsa-let-7b-5p, hsa-miR-4524a-3p, hsa-miR-3612, hsa-miR-4799-5p, hsa-miR-204-5p, hsa-miR-367-5p, hsa-miR-516a-3p, hsa-miR-4677-5p, hsa-miR-4749-3p, hsa-miR-217-5p, hsa-miR-4748, hsa-miR-1303, hsa-miR-548x-3p, hsa-miR-4276, hsa-miR-7-1-3p, hsa-miR-526b-5p, hsa-miR-4495, hsa-miR-135b-5p, hsa-miR-500b-5p, hsa-miR-135a-5p, hsa-miR-297,
hsa-miR-6081, hsa-miR-4644, hsa-miR-3184-5p, hsa-miR-4797-5p, hsa-miR-451b, hsa-miR-10a-3p, hsa-miR-6789-3p, hsa-miR-4254, hsa-miR-6822-5p, hsa-let-7d-5p, hsa-miR-222-5p, hsa-miR-505-3p, hsa-miR-6838-3p, hsa-miR-208b-3p, hsa-miR-1281, hsa-miR-6737-5p, hsa-miR-7162-5p, hsa-miR-4284, hsa-miR-1264, hsa-miR-378a-3p, hsa-miR-30a-3p, hsa-miR-17-5p, hsa-miR-3622b-5p, hsa-miR-595, hsa-miR-6734-3p,
hsa-let-7a-5p, hsa-miR-6885-3p, hsa-miR-3605-5p, hsa-miR-4269, hsa-miR-6825-5p, hsa-miR-6721-5p, hsa-miR-410-3p, hsa-miR-4678, hsa-miR-186-3p, hsa-miR-7154-5p, hsa-miR-93-3p, hsa-miR-3128, hsa-miR-6740-3p, hsa-miR-153-5p, hsa-miR-5589-5p, hsa-miR-6741-3p, hsa-miR-6073, hsa-miR-30c-1-3p, hsa-miR-193b-5p, hsa-miR-744-3p, hsa-miR-31-5p, hsa-miR-6506-5p, hsa-miR-6779-3p, hsa-miR-1537-5p, hsa-miR-92a-2-5p,
hsa-miR-8087, hsa-miR-1825, hsa-miR-208a-3p, hsa-miR-675-3p, hsa-miR-32-5p, hsa-miR-6852-5p, hsa-miR-216b-5p, hsa-miR-212-3p, hsa-miR-374a-5p, hsa-let-7e-5p, hsa-miR-744-5p, hsa-miR-675-5p, hsa-miR-6763-5p, hsa-miR-4753-3p, hsa-miR-183-5p, hsa-miR-10b-5p, hsa-miR-2110, hsa-miR-4739, hsa-miR-3160-3p, hsa-miR-2276-3p, hsa-miR-6778-3p, hsa-miR-153-3p, hsa-miR-142-3p, hsa-miR-192-5p, hsa-miR-130a-3p,
hsa-miR-874-3p, hsa-miR-6819-5p, hsa-miR-888-5p, hsa-miR-328-3p, hsa-miR-1343-3p, hsa-miR-8081, hsa-miR-486-5p, hsa-miR-4537, hsa-miR-6894-5p, hsa-miR-7-2-3p, hsa-miR-561-3p, hsa-miR-7110-3p, hsa-miR-16-2-3p, hsa-miR-548b-3p, hsa-miR-1225-3p, hsa-miR-5691, hsa-miR-6846-5p, hsa-miR-5006-3p, hsa-miR-3678-3p, hsa-miR-4720-5p, hsa-miR-936, hsa-miR-4999-5p, hsa-miR-6839-5p, hsa-miR-4763-5p, hsa-miR-190a-3p,
hsa-miR-302c-5p, hsa-miR-4763-3p, hsa-miR-8071, hsa-miR-27b-3p, hsa-miR-600, hsa-miR-5089-5p, hsa-miR-586, hsa-miR-3529-5p, hsa-miR-3671, hsa-miR-95-5p, hsa-miR-7854-3p, hsa-miR-4265, hsa-miR-3934-3p, hsa-miR-4453, hsa-miR-450b-5p, hsa-miR-30e-5p, hsa-miR-4421, hsa-miR-145-5p, hsa-miR-4766-3p, hsa-miR-548o-3p, hsa-miR-6769a-5p, hsa-miR-1200, hsa-miR-664a-5p, hsa-miR-552-5p, hsa-miR-23c,
hsa-miR-32-3p, hsa-miR-330-5p, hsa-miR-4670-3p, hsa-miR-6778-5p, hsa-miR-551b-3p, hsa-miR-3690, hsa-miR-142-5p, hsa-miR-5047, hsa-miR-4476, hsa-miR-301b-5p, hsa-miR-128-2-5p, hsa-miR-4646-3p, hsa-miR-4299, hsa-miR-3667-3p, hsa-miR-23b-3p, hsa-miR-7106-5p, hsa-miR-3125, hsa-miR-214-3p, hsa-miR-211-3p, hsa-miR-3925-5p, hsa-miR-30c-2-3p, hsa-miR-106b-3p, hsa-miR-18a-5p, hsa-miR-4477b, hsa-miR-3681-5p,
hsa-miR-6090, hsa-miR-6871-5p, hsa-miR-6833-3p, hsa-miR-583, hsa-miR-6805-3p, hsa-miR-5703, hsa-miR-219b-3p, hsa-miR-524-5p, hsa-miR-7159-3p, hsa-miR-6754-5p, hsa-miR-296-3p, hsa-miR-4424, hsa-miR-3934-5p, hsa-miR-6508-5p, hsa-miR-200b-5p, hsa-miR-5000-5p, hsa-miR-548q, hsa-miR-548c-3p, hsa-miR-6747-5p, hsa-miR-199a-3p, hsa-miR-1914-3p, hsa-miR-548h-3p, hsa-miR-1468-3p, hsa-miR-1-5p, hsa-miR-214-5p,
hsa-miR-31-3p, hsa-miR-520c-3p, hsa-miR-4747-5p, hsa-miR-1539, hsa-miR-185-5p, hsa-miR-302b-3p, hsa-miR-149-3p, hsa-miR-4722-3p, hsa-miR-7843-5p, hsa-miR-1271-5p, hsa-miR-1287-5p, hsa-miR-7855-5p, hsa-miR-599, hsa-miR-3622b-3p, hsa-miR-6843-3p, hsa-miR-497-5p, hsa-miR-6780b-3p, hsa-miR-8485, hsa-miR-501-5p, hsa-miR-1255b-5p, hsa-miR-577, hsa-miR-6812-3p, hsa-miR-4698, hsa-miR-5689, hsa-miR-545-3p,
hsa-miR-1911-3p, hsa-miR-4491, hsa-miR-5698, hsa-miR-4632-5p, hsa-miR-4487, hsa-miR-7-5p, hsa-miR-7113-5p, hsa-miR-3130-3p, hsa-miR-4492, hsa-miR-520f-3p, hsa-miR-155-5p, hsa-miR-34c-5p, hsa-miR-4718, hsa-miR-92a-1-5p, hsa-miR-3915, hsa-miR-4468, hsa-miR-4701-3p, hsa-miR-6507-3p, hsa-miR-376c-5p, hsa-miR-557, hsa-miR-15b-5p, hsa-miR-302b-5p, hsa-miR-4252, hsa-miR-4710, hsa-miR-301b-3p,
hsa-miR-9500, hsa-miR-935, hsa-miR-4451, hsa-miR-4731-3p, hsa-miR-4696, hsa-miR-1292-5p, hsa-miR-4761-5p, hsa-miR-5692c, hsa-miR-222-3p, hsa-miR-615-3p, hsa-miR-6859-5p, hsa-miR-4650-3p, hsa-miR-4789-5p, hsa-miR-3116, hsa-miR-655-5p, hsa-miR-3166, hsa-miR-4441, hsa-miR-377-3p, hsa-miR-132-5p, hsa-miR-1184, hsa-miR-19b-3p, hsa-miR-6865-5p, hsa-miR-520a-5p, hsa-miR-7153-3p, hsa-miR-6068,
hsa-miR-6722-3p, hsa-miR-3914, hsa-miR-506-5p, hsa-miR-6758-3p, hsa-miR-3178, hsa-miR-607, hsa-miR-182-5p, hsa-miR-6878-5p, hsa-miR-6769b-5p, hsa-miR-4475, hsa-miR-652-3p, hsa-miR-6816-3p, hsa-miR-4795-5p, hsa-miR-548x-5p, hsa-miR-4657, hsa-miR-3658, hsa-miR-186-5p, hsa-miR-4638-3p, hsa-miR-760, hsa-miR-520a-3p, hsa-miR-6515-3p, hsa-miR-541-5p, hsa-miR-411-5p, hsa-miR-143-5p, hsa-miR-8064,
hsa-miR-4735-5p, hsa-miR-3135b, hsa-miR-1224-5p, hsa-miR-504-3p, hsa-miR-7844-5p, hsa-miR-3140-3p, hsa-miR-3155a, hsa-miR-376a-3p, hsa-miR-9-5p, hsa-miR-622, hsa-miR-4728-5p, hsa-miR-3646, hsa-miR-5197-5p, hsa-miR-6728-3p, hsa-miR-3925-3p, hsa-miR-483-3p, hsa-miR-4430, hsa-miR-100-3p, hsa-miR-6775-3p, hsa-miR-5681b, hsa-miR-409-5p, hsa-miR-582-5p, hsa-miR-6791-3p, hsa-miR-4777-3p, hsa-miR-552-3p,
hsa-miR-122-5p, hsa-miR-342-3p, hsa-miR-6715b-5p, hsa-miR-517-5p, hsa-miR-654-5p, hsa-miR-6802-3p, hsa-miR-1229-5p, hsa-miR-4482-3p, hsa-miR-6124, hsa-miR-6722-5p, hsa-miR-1233-5p, hsa-miR-5001-5p, hsa-miR-144-5p, hsa-miR-181a-5p, hsa-miR-6815-5p, hsa-miR-501-3p, hsa-miR-4732-3p, hsa-miR-6071, hsa-miR-324-5p, hsa-miR-4781-5p, hsa-miR-345-5p, hsa-miR-4752, hsa-miR-3167, hsa-miR-4642, hsa-miR-6783-3p,
hsa-miR-593-3p, hsa-miR-6750-5p, hsa-miR-4292, hsa-miR-548d-3p, hsa-miR-3652, hsa-miR-23b-5p, hsa-miR-6861-3p, hsa-miR-1910-3p, hsa-let-7c-5p, hsa-miR-548ac, hsa-miR-1267, hsa-miR-4764-5p, hsa-miR-579-3p, hsa-miR-8089, hsa-miR-4446-5p, hsa-miR-4755-5p, hsa-miR-200b-3p, hsa-miR-4802-3p, hsa-miR-4682, hsa-miR-4714-3p, hsa-miR-1307-3p, hsa-miR-3916, hsa-miR-4474-3p, hsa-miR-4295, hsa-miR-520h,
hsa-miR-25-3p, hsa-miR-5591-5p, hsa-miR-4302, hsa-miR-769-3p, hsa-miR-4298, hsa-miR-371b-5p, hsa-miR-2053, hsa-miR-129-1-3p, hsa-miR-619-3p, hsa-miR-483-5p, hsa-miR-1915-3p, hsa-let-7f-5p, hsa-miR-4271, hsa-miR-361-5p, hsa-miR-3199, hsa-miR-6747-3p, hsa-miR-4779, hsa-miR-6086, hsa-miR-7162-3p, hsa-miR-1-3p, hsa-miR-1298-5p, hsa-miR-548v, hsa-miR-3202, hsa-miR-6810-5p, hsa-miR-1277-5p,
hsa-miR-302e, hsa-miR-619-5p, hsa-miR-24-3p, hsa-miR-1207-5p, hsa-miR-8060, hsa-miR-34a-5p, hsa-miR-3163, hsa-miR-6510-5p, hsa-miR-8052, hsa-miR-6790-3p, hsa-miR-5692a, hsa-miR-125b-5p, hsa-miR-6514-3p, hsa-miR-7850-5p, hsa-miR-937-5p, hsa-miR-509-3-5p, hsa-miR-6731-5p, hsa-miR-548aj-5p, hsa-miR-4790-3p, hsa-miR-6089, hsa-miR-4471, hsa-miR-6079, hsa-miR-215-5p, hsa-miR-195-5p, hsa-miR-1206,
hsa-let-7c-3p, hsa-miR-885-5p, hsa-miR-582-3p, hsa-miR-149-5p, hsa-miR-3144-3p, hsa-miR-6736-5p, hsa-miR-6817-3p, hsa-miR-548am-3p, hsa-miR-656-5p, hsa-miR-362-5p, hsa-miR-2052, hsa-miR-3908, hsa-miR-4485-5p, hsa-miR-6857-5p, hsa-miR-466, hsa-miR-762, hsa-miR-507, hsa-miR-6499-3p, hsa-miR-423-3p, hsa-miR-181b-5p, hsa-miR-4743-3p, hsa-miR-5004-5p, hsa-miR-6814-5p, hsa-miR-4536-5p, hsa-miR-335-3p,
hsa-miR-154-3p, hsa-miR-1276, hsa-miR-663a, hsa-miR-3165, hsa-miR-920, hsa-miR-202-3p, hsa-miR-30d-3p, hsa-miR-6832-3p, hsa-miR-6804-3p, hsa-miR-4731-5p, hsa-miR-26a-5p, hsa-miR-4255, hsa-miR-6880-5p, hsa-miR-4300, hsa-miR-4724-5p, hsa-miR-4674, hsa-miR-6892-5p, hsa-miR-374b-3p, hsa-miR-433-5p, hsa-miR-3147, hsa-miR-505-5p, hsa-miR-1273h-3p, hsa-miR-3941, hsa-miR-5007-5p, hsa-miR-185-3p,
hsa-miR-4742-5p, hsa-miR-519b-5p, hsa-miR-4433a-3p, hsa-miR-6501-5p, hsa-miR-5688, hsa-miR-4259, hsa-miR-4638-5p, hsa-miR-7150, hsa-miR-302f, hsa-miR-6730-5p, hsa-miR-664a-3p, hsa-miR-2861, hsa-miR-3927-5p, hsa-miR-876-5p, hsa-miR-4694-5p, hsa-miR-7851-3p, hsa-miR-580-3p, hsa-miR-141-5p, hsa-miR-30b-5p, hsa-miR-527, hsa-miR-1295b-5p, hsa-miR-130b-3p, hsa-miR-4480, hsa-miR-578, hsa-miR-4328,
hsa-miR-1306-5p, hsa-miR-4804-3p, hsa-miR-6807-5p, hsa-miR-450b-3p, hsa-miR-146a-5p, hsa-miR-6893-5p, hsa-miR-34b-3p, hsa-miR-1299, hsa-miR-487a-3p, hsa-miR-6865-3p, hsa-miR-126-3p, hsa-miR-3158-5p, hsa-miR-1292-3p, hsa-miR-1249-5p, hsa-miR-96-5p, hsa-miR-373-3p, hsa-miR-518f-5p, hsa-miR-548at-5p, hsa-miR-4685-5p, hsa-miR-29a-3p, hsa-miR-3912-5p, hsa-miR-4720-3p, hsa-miR-876-3p, hsa-miR-5588-3p, hsa-miR-106a-3p,
hsa-miR-4289, hsa-miR-3613-5p, hsa-miR-541-3p, hsa-miR-4733-5p, hsa-miR-671-5p, hsa-miR-6788-3p, hsa-miR-1286, hsa-miR-4508, hsa-miR-3194-5p, hsa-miR-3679-3p, hsa-miR-3622a-3p, hsa-miR-4684-3p, hsa-miR-1272, hsa-miR-644a, hsa-miR-1251-5p, hsa-miR-519d-3p, hsa-miR-4279, hsa-miR-299-3p, hsa-miR-1228-3p, hsa-miR-210-3p, hsa-miR-608, hsa-miR-370-3p, hsa-miR-150-3p, hsa-miR-200c-3p, hsa-miR-651-3p,
hsa-miR-590-5p, hsa-miR-6749-3p, hsa-miR-21-5p, hsa-miR-454-3p, hsa-miR-3662, hsa-miR-20a-5p, hsa-miR-4645-5p, hsa-miR-1225-5p, hsa-miR-1270, hsa-miR-4673, hsa-miR-1305, hsa-miR-485-3p, hsa-miR-3929, hsa-miR-6826-5p, hsa-miR-215-3p, hsa-miR-4266, hsa-miR-8073, hsa-miR-548p, hsa-miR-365a-5p, hsa-miR-6847-3p, hsa-miR-26b-3p, hsa-miR-448, hsa-miR-1255a, hsa-miR-3674, hsa-miR-5590-3p,
hsa-miR-4538, hsa-miR-548av-3p, hsa-miR-3688-5p, hsa-miR-6891-5p, hsa-miR-5693, hsa-miR-379-5p, hsa-miR-6738-5p, hsa-miR-126-5p, hsa-miR-6077, hsa-miR-4756-5p, hsa-miR-92b-3p, hsa-miR-6769a-3p, hsa-miR-3190-3p, hsa-miR-575, hsa-miR-5692b, hsa-miR-6833-5p, hsa-miR-1179, hsa-miR-510-3p, hsa-miR-6853-3p, hsa-miR-891a-3p, hsa-miR-4771, hsa-miR-4437, hsa-miR-3973, hsa-miR-382-3p, hsa-miR-495-5p,
hsa-miR-302d-3p, hsa-miR-4781-3p, hsa-miR-5586-3p, hsa-miR-6821-3p, hsa-miR-9-3p, hsa-miR-4803, hsa-miR-4306, hsa-miR-383-5p, hsa-miR-3200-3p, hsa-miR-5690, hsa-miR-98-5p, hsa-miR-875-3p, hsa-miR-371a-5p, hsa-miR-4445-3p, hsa-miR-4500, hsa-miR-324-3p, hsa-miR-766-5p, hsa-miR-2467-3p, hsa-miR-6760-5p, hsa-miR-5591-3p, hsa-miR-340-5p, hsa-miR-5579-5p, hsa-miR-4729, hsa-miR-1247-3p, hsa-miR-6499-5p,
hsa-miR-548aj-3p, hsa-miR-223-5p, hsa-miR-184, hsa-miR-3194-3p, hsa-miR-4780, hsa-miR-130b-5p, hsa-miR-4651, hsa-miR-432-5p, hsa-miR-4272, hsa-miR-4719, hsa-miR-526a-5p, hsa-miR-1227-3p, hsa-miR-199b-3p, hsa-miR-6882-5p, hsa-miR-519c-3p, hsa-miR-4262, hsa-miR-19b-1-5p, hsa-miR-302c-3p, hsa-miR-4690-3p, hsa-miR-3659, hsa-miR-4533, hsa-miR-107, hsa-miR-1265, hsa-miR-562, hsa-miR-548s,
hsa-miR-200a-5p, hsa-miR-544a, hsa-miR-892c-5p, hsa-miR-197-3p, hsa-miR-6861-5p, hsa-miR-378j, hsa-miR-4716-5p, hsa-miR-597-5p, hsa-miR-548ae-3p, hsa-miR-16-5p, hsa-miR-1252-3p, hsa-miR-4273, hsa-miR-7156-5p, hsa-miR-181d-5p, hsa-miR-196a-5p, hsa-miR-130a-5p, hsa-miR-6832-5p, hsa-miR-301a-5p, hsa-miR-33a-3p, hsa-miR-4648, hsa-miR-4433b-5p, hsa-miR-1237-3p, hsa-miR-660-3p, hsa-miR-424-5p, hsa-miR-561-5p,
hsa-miR-3180-5p, hsa-miR-4257, hsa-miR-548aa, hsa-miR-525-5p, hsa-miR-571, hsa-miR-18a-3p, hsa-miR-3123, hsa-miR-144-3p, hsa-miR-4799-3p, hsa-miR-23a-3p, hsa-miR-4438, hsa-miR-33a-5p, hsa-miR-323a-5p, hsa-miR-6083, hsa-miR-6848-3p, hsa-miR-500a-3p, hsa-miR-590-3p, hsa-miR-4275, hsa-miR-520d-5p, hsa-miR-623, hsa-miR-4695-3p, hsa-miR-5192, hsa-miR-633, hsa-miR-1251-3p, hsa-miR-708-5p,
hsa-miR-4695-5p, hsa-miR-569, hsa-miR-1912-3p, hsa-miR-3173-5p, hsa-miR-592, hsa-miR-5196-5p, hsa-miR-6798-5p, hsa-miR-765, hsa-miR-5697, hsa-miR-133a-3p, hsa-miR-7847-3p, hsa-miR-199a-5p, hsa-miR-485-5p, hsa-miR-6757-3p, hsa-miR-4753-5p, hsa-miR-6884-5p, hsa-miR-6872-3p, hsa-miR-6808-5p, hsa-miR-3148, hsa-miR-301a-3p, hsa-miR-7978, hsa-miR-4662a-5p, hsa-miR-125a-3p, hsa-miR-939-3p, hsa-miR-30c-5p,
hsa-miR-6799-3p
